NCI-H292
Homo sapiens, Enrichr library DepMap WG CRISPR Screens Broad CellLines 2019

Set type: genes whose CRISPR knockout reduces the fitness of a cancer cell line
Resource: https://depmap.org/

Genes (377):
KIF2C C8orf33 ZNF506 DPH2 UBE2S FAM120A2P GJD4 DPY30 EIF3K KRTAP10-9 TRIM45 TTC14 CHTF18 MEMO1 TRAF2 PTP4A1 GTF3C3 RBM5 SAA2 CEP135 ZNF469 ZNF155 MED25 RAP2A HLCS
CYP4F11 AGO1 CBLN1 TRIP13 SSR2 OPA1 H2BC10 GEMIN2 EPSTI1 SREK1 TMEM242 PRPF39 SHLD1 TMEM240 UPF3A WHAMM SLC25A19 EFR3A LAIR2 DERL2 PA2G4 TWF1 TUBD1 ATP5PB MTERF4
HES7 SAMD4B C5orf34 HSPA1A MEPE GOLGA6D ZNF33B MYL6 CCDC74B AGBL4 FTH1 PITRM1 KRTAP4-7 KRTAP5-9 EEF1E1 SLC3A2 RAB4A STX4 LAMTOR1 ACTR5 ARHGAP23 ARPC2 RAD1 CTDNEP1 GPATCH1
WDR83 IQGAP3 GOLGA6L6 TVP23C ALG5 APC EEF1AKMT2 ARID1A DET1 TAF12 ST13 C9 MAML2 YPEL1 KCNA10 DDRGK1 CASC3 UAP1 CIT OXA1L ATMIN SNRPA SGPP1 IGSF3 RFFL
FOXL2 OST4 PIGH MARK2 FDX2 TAF1A RBFOX2 PIGO LCE1E ATP5PO HSPA8 H2BC15 RAB11FIP4 FBXO7 BRD8 NPM3 ZZZ3 HNRNPA1 ARHGEF7 WRN CDKN2AIP SNRPB2 PTRH1 UGDH HELZ
MED27 KLF7 WBP4 SEPHS1 ZNF552 OVCA2 RMND5A STN1 LRWD1 ARHGAP11B DPH5 PPM1D MARCHF5 ZNF622 MOK ZNF638 SPRR2G WASHC3 EGLN1 STT3B CRTC1 DCPS CLPS POTEI SPEM1
ADNP SYT15 ERCC4 XTBD1 CEP68 DAXX ZNF100 KRTAP5-3 FGFR1OP2 MED24 KAT14 IMPDH1 CKAP2L LIN54 CCDC137 TXN2 NRBF2 HOXA7 SCGB1D1 ALG12 LGALS7B CHLSN RRAGA IGF1R USP17L12
ARMC6 DYNC1LI1 WDR54 SLC39A10 RANBP9 ARID2 TNPO1 AIF1 COMMD8 GLRX3 DNAH5 JUNB CCDC180 PPME1 PLGLB2 INO80B GGT1 EAF1 VPS16 CEACAM6 RAB35 GRHL2 H2AC14 PFDN4 KIF20A
BRAT1 ALG6 DPM1 EIF4E2 UBE2C WBP1L HSPA13 SEPTIN2 MSL1 MDC1 UQCC1 SRRD QRICH1 NEMF KIF15 USP1 EAPP WDR48 USE1 HTR7 DPPA5 TMEM61 PPP2R2A MAD2L1BP MUC20
WASHC2C GNAQ DYRK1A PAK2 DPH1 KLF5 ODAD1 COQ7 XRCC1 RBX1 CHTOP RNASEH2A ZFR ATXN7L3 TRNAU1AP MAP1LC3B TBP NBPF6 CD2BP2 PTAR1 STAMBP GFPT1 DDX39B NPIPB5 ATP5MG
SCAF4 ELP4 MDM2 PPP6R3 SPAG5 CENPF ZNRD2 WRAP53 PAICS PSPH ATXN10 CDCA3 HRAS HES1 CNEP1R1 MDM4 ARID3A CDYL RDH10 SET CDK8 ALDH18A1 ATP5PF H4C12 PIP5K1A
RBM33 RPL22L1 MRPL37 ENKD1 DEPDC1 PMM2 CTC1 MAEA C4A KIF22 MRPL51 NSRP1 IQCC SSR1 PEF1 ESCO2 TERT MZF1 CCNC LIG1 CDK10 LIG3 SERF2 YAP1 SPDYE1
LCMT1 ZNF593 HEATR6 UTP6 ANKRD17 INTS12 CEP97 CALM2 HNRNPA1L2 MT2A DGCR8 CDK12 DNMT1 BRD2 TIGD1 TBC1D28 SOX9 TP63 KBTBD2 RARRES2 KRT18 ATP6V0D1 PHF10 ARMC5 IRS2
MIB1 POGLUT1 CIP2A FTCD RAC3 BIRC6 ACOT12 KIF18B CEBPB KMT2D COL17A1 TUBB4B HMGXB3 ACTR3 XYLT2 DOLPP1 KRTDAP USP17L5 PIK3CA TAF13 LINC02875 UCHL5 MED31 PYURF FGD5
SAP130 NFE2L3 EPC1 NISCH SETD5 POLQ TAF4 POLR1G RPUSD4 SHC1 TIPRL NSD1 OR3A3 TRMT6 MTRNR2L1 DYNC1LI2 CAND1 PLEKHN1 GDI2 RPIA NFYA TBC1D29P HERC2 SLC9A3 MIMS1
NUFIP1 UBIAD1
